phosphatidyltransferase activity
Pseudomonas aeruginosa PAO1, Gene Ontology annotations

Catalysis of the reaction involving the transfer of a phosphatidate (otherwise known as diacylglycerol 3-phosphosphate) group.

Identifier: GO:0030572
Parent terms: is a phosphotransferase activity, for other substituted phosphate groups
Child terms with annotated genes: cardiolipin synthase activity (4)
Aspect: molecular function
Evidence codes: IEA electronic annotation

Genes annotated directly: enables, IEA (4):
- PA2155 (cardiolipin synthase 2)
- cls (cardiolipin synthetase)
- PA4339 (phospholipase)
- PA5310 (hypothetical protein)
